homoquinolinic acid
Homo sapiens, Probes & Drugs

Targets (12):
- MAPT (microtubule associated protein tau): biochemical pActivity 4.45
- FFP: biochemical pActivity 4.42
- GRIN2C (glutamate ionotropic receptor NMDA type subunit 2C): biochemical pActivity 5.0
- GRIN1 (glutamate ionotropic receptor NMDA type subunit 1): biochemical pActivity 5.0
- CYP1A2 (cytochrome P450 family 1 subfamily A member 2): biochemical pActivity 4.4
- GRIN2B (glutamate ionotropic receptor NMDA type subunit 2B): biochemical pActivity 5.0
- KDM4E (lysine demethylase 4E): biochemical pActivity 5.8
- GRIN3A (glutamate ionotropic receptor NMDA type subunit 3A): biochemical pActivity 5.0
- FBXO3 (F-box protein 3): biochemical pActivity 4.9
- GRIN3B (glutamate ionotropic receptor NMDA type subunit 3B): biochemical pActivity 5.0
- GRIN2D (glutamate ionotropic receptor NMDA type subunit 2D): biochemical pActivity 5.0
- GRIN2A (glutamate ionotropic receptor NMDA type subunit 2A): biochemical pActivity 5.0
